Organism: Caenorhabditis elegans
Source: WormEnrichr library GO Cellular Component AutoRIF Predicted zscore
Set type: genes predicted for the term from their co-expression with genes already linked to it

Genes (200):
acy-1, acy-3, aex-3, ajm-1, alg-1, apa-2, apl-1, arrd-25, asd-2, atf-2, atgp-1, attf-4, B0198.3, bam-2, bicd-1, blmp-1, C02B10.3, C05D10.4, C05D9.3, C11E4.6, C34C12.6, C34F6.10, cdh-1, cdh-9, cest-16,
clc-8, cor-1, ddr-2, deb-1, dep-1, dip-2, dlg-1, dnbp-1, dre-1, dyc-1, dys-1, efn-2, egal-1, egl-13, egl-15, egl-19, egl-30, egl-44, emb-9, ephx-1, eps-8, exc-5, exc-7, F07A11.4, F10G8.8,
F11D5.1, F11E6.8, F14B8.5, F21C10.7, F25F8.1, F32B5.7, F33G12.6, F42C5.9, F42H10.3, F43B10.1, F44B9.2, F54D1.6, F54E4.3, fdgt-1, fhod-1, fln-2, frm-2, frm-3, frm-5.1, fut-8, gei-1, gei-15, gfrl-1, gid-2, gldi-9,
gly-6, grdn-1, grh-1, hif-1, hlb-1, hlh-30, hum-4, hum-6, igcm-1, inx-1, inx-13, inx-5, jac-1, jmjd-3.1, jph-1, K09F5.6, ketn-1, kin-2, kin-20, kin-29, klc-2, klp-3, ldb-1, let-2, let-805,
lin-17, lrch-1, ltd-1, madd-2, mig-10, mig-6, mrp-1, mtcl-1, mup-2, mxt-1, myo-3, nab-1, ncam-1, nhl-1, nhr-3, nlr-1, noah-2, noca-2, osg-1, pan-1, pat-12, pat-2, pat-4, plx-2, prmn-1,
ptp-1, ptp-3, R03H10.2, rga-5, rgl-1, rig-1, rig-3, rig-6, rrc-1, rsf-1, sem-4, set-19, set-30, shn-1, slo-1, sma-9, smp-1, soc-2, somi-1, sorb-1, spc-1, spv-1, sup-12, sup-37, syd-2,
syg-1, syg-2, T04B8.5, T13C2.3, T13H5.1, T14B1.1, T23F2.2, T28D6.4, tag-278, tag-343, tln-1, tmc-2, tmem-24, tns-1, tnt-3, toca-1, tsp-14, ttbk-7, ttyh-1, uig-1, unc-112, unc-115, unc-36, unc-43, unc-44,
unc-53, unc-68, unc-70, unc-73, unc-82, unc-83, unc-95, unc-96, vab-10, vab-19, W01C8.5, W03G11.4, W05B5.1, W05F2.4, W06F12.2, W06H8.6, wdr-62, wrk-1, Y64G10A.7, Y67D8C.9, zag-1, ZC190.4, zfh-2, ZK287.1, zoo-1

Gene list: focal adhesion (GO:0005925)
